D-glucose:sodium symporter activity
Gallus gallus, Gene Ontology annotations

Enables the transfer of a solute or solutes from one side of a membrane to the other according to the reaction: D-glucose(out) + Na+(out) = D-glucose(in) + Na+(in).

Identifier: GO:0005412
Synonyms: glucose:sodium symporter activity; sodium/glucose symporter activity
Parent terms: is a carbohydrate:monoatomic cation symporter activity; is a solute:sodium symporter activity; is a D-glucose transmembrane transporter activity
Aspect: molecular function
Evidence codes: IBA biological aspect of ancestor; IEA electronic annotation

Genes annotated directly (3):
- LOC112530906 (sodium/glucose cotransporter 2-like): enables, IBA
- SLC5A1 (solute carrier family 5 member 1): enables, IEA
- SLC5A3 (solute carrier family 5 member 3): enables, IEA
